Regulation of Signal Transduction (GO:0009966)
Homo sapiens, Enrichr library GO Biological Process 2026

Set type: genes annotated to a Gene Ontology biological process
Resource: http://www.geneontology.org/

Genes (235):
SLC8A2 KAZALD1 CD80 VHL USP20 OGT ERBB3 SAMSN1 CX3CL1 OTX2 AFAP1 IGFBPL1 WDR11 FYN RGS4 IGFBP7 YJEFN3 GRK1 GNAI1 MDFIC2 SREBF2 TSPEAR SP100 IFT81 ZDHHC3
MAPK8IP2 POFUT1 SASH3 BST1 NUCKS1 CRIPTO DLL1 TMEM108 DCDC2 IGFBP3 CD55 ITGB1BP1 MFNG MDFI FUZ TSPAN32 INTU RASAL2 SNX3 CRK GNAS BRAP PLAU ZFAND2B RGS20
SOCS2 LFNG PPP6R3 PPM1D RGS16 TIPE2 RGS2 CD47 FUT7 DYNLT1 NCS1 HPCAL1 HPCAL4 TRIM5 RGS3 GRK5 CLXN CAV3 CD24 SYNJ2BP UBASH3B SOCS5 RCVRN MZB1 GLI1
FRRS1L RASAL1 IGFBP5 NCALD TNFAIP8 SH3TC2 DTNBP1 GNG4 RGS12 STK11 TSC2 KCNIP4 NCOA5 ILK BEX3 ADIPOQ PDCL RFNG GRK7 NCAM1 TIPE3 CDC42SE2 LANCL2 RIC8B FOXL1
PRAG1 IGFBP6 KCNIP1 APP PXN DOK5 RORA IGFBP4 DBNDD2 PLSCR1 CDKN2AIP INPP5D TCF7L1 CHRNA7 ITGA3 RGS5 SIK2 PTCH1 PPP6R2 CD63 RGS6 GLRX2 HHIP TMEM237 HPCA
SLC24A4 NOG SHARPIN KCNIP2 ANKRD54 LLGL2 NEURL1 ACTRT1 VSNL1 TIMP1 PTPN2 RASA3 ZDHHC7 ZMYND11 ADCYAP1 PTPN1 UBTF KIF26A HIF1AN DTX3 CD177 GDNF RASA2 NLRP12 MPIG6B
CD3E GRK6 PPIA FBXL17 CLU NLE1 RGS9 ZIC1 GPR158 GAS1 CREBBP GUCA1B RASAL3 KCTD12 FFAR3 DTX1 VWA2 SULF1 GUCA1A UGCG GUCA1C HNF4A LRIT3 CD46 IRAK1
TULP3 IGFBP1 FRMPD1 SYNGAP1 NCK1 CDK13 PRNP ZDHHC17 SAMD5 TSPYL2 CD36 TSPAN15 NF1 PPP6R1 KCTD8 CSK GIT1 DAB2IP GRK4 NCLN RASA1 LLGL1 FGFR2 SEMA5A RGS14
USP33 DBNDD1 ANKRD6 PLCB1 SENP2 PPM1K IGFBP2 GATA3 KCNIP3 TMEM204 GSKIP MGLL PRKD1 NRP1 SRMS STRN IRAK2 KCTD16 NCK2 RASA4 MDFIC NUP62 HOMER1 MTCH1 SRC
SLC8A3 ACVR1 GNG7 GIT2 GALNT11 RGS11 CCNK YWHAG RASA4B VEPH1
